Curated Gene Ontology annotations of one organism
Evidence codes: ISS sequence or structural similarity

host cell cytoplasm (cellular component, GO:0030430)
- P12916 (Genome polyprotein): located in, ISS

host cell nucleus (cellular component, GO:0042025)
- P12916: located in, ISS

ribonucleoside triphosphate phosphatase activity (molecular function, GO:0017111)
- P12916: enables, ISS

positive stranded viral RNA replication (biological process, GO:0039690)
- P12916: involved in, ISS

symbiont-mediated suppression of host mRNA export from nucleus (biological process, GO:0039522)
- P12916: involved in, ISS

symbiont-mediated suppression of host translation initiation (biological process, GO:0039606)
- P12916: involved in, ISS

Organism: rhinovirus A1B
